Organism: Homo sapiens
Source: Human Phenotype Ontology gene annotations

Genes with this phenotype in their diseases (4):
- CYC1 (cytochrome c1): mitochondrial complex III deficiency nuclear type 6 (OMIM:615453, 2/2)
- OXCT1 (3-oxoacid CoA-transferase 1): succinyl-CoA:3-ketoacid CoA transferase deficiency (OMIM:245050)
- SHOX (SHOX homeobox): SHOX-related short stature (ORPHA:314795, very frequent)
- ACAT1 (acetyl-CoA acetyltransferase 1): beta-ketothiolase deficiency (OMIM:203750)

Phenotype: Episodic ketoacidosis
Intermittent episodes of ketoacidosis.
Identifier: HP:0005974
Synonyms: Ketoacidosis, episodic
Parent terms: is a Ketoacidosis
